RNA-binding protein and cell line: PCBP1 K562
Species: Homo sapiens
Database: ENCODE eCLIP, as collected in the RBP Gene Set Collection v1.0
Content: genes whose RNA carries reproducible eCLIP peaks of the protein in the named cell line

Bound RNAs (1023):
SNORD1A, PPP4C, SNRPC, CD46, IFITM1, HOOK2, C6orf136, SRM, DHCR7, MBOAT7, FAM178B, GNB2, SEPTIN8, RAB35, KDELR1, OSBP2, PES1, RAB3IL1, RTN4, OTUB1, SEPTIN9, KCNK4-CATSPERZ, R3HDM4, PRRC2A, MAP4,
APEX2, CLTC, FBRSL1, RACK1, MFGE8, ATG9A, CHP1, TPGS2, ACADVL, TGOLN2, SAMD4B, SF3B3, LMNB1, FOXP4, FAM8A1, CAPN15, SYPL1, ZBTB7A, SEC24D, YIPF3, ACY1, GPHN, OBSCN, TLN1, ACVR2B,
SMARCC2, FOXM1, KPNB1, MRPL37, EHBP1L1, PEDS1-UBE2V1, CAPZB, GAS5, KLHDC10, SLC71A1, UQCR11, ABHD14B, ERGIC1, LMNA, TPP1, MVD, TPTEP1, PKM, KIF2A, MAPK1, ERI3, FLNA, POLE3, SF3A1, LY6G5B,
PUF60, PDCD6, DNAJC4, LRCH4, WASH8P, TMEM245, EIF2AK1, TMBIM6, TNRC18, ATF5, WDTC1, RBM4, LINC01169, RPS14, ARCN1, TRIP10, ZNF467, PTBP1, PPHLN1, JUP, EIF5A, RPL10A, ZMYM3, GUK1, STAT3,
SRRT, ZFPM1, ZNF444, ATP5F1D, TLK1, G6PD, NFIX, CSNK2B, PEX14, SMYD3, WBP11, GTPBP2, PRSS21, WARS1, SETD1B, MYBL2, LHPP, ZNF865, ARF1, RNF26, NOC4L, HUWE1, CD151, UBXN7, SMARCC1,
HK1, ARHGAP19, GYPB, ANKRD52, FASN, HMGN2, PTPN23, PROCA1, HOXB8, RPL5, CCDC97, ZNF385A, SLC35A4, PRDX5, NOP58, OGT, LTBP4, GRK2, TACC3, GRINA, SLC1A5, RNY3, KLHL21, HOXB9, P4HB,
CUL5, MARCKSL1, PPP3R1, LUC7L2, DDB1, VCL, ATXN10, SEC31A, ANKRD11, RNASEK-C17orf49, MED15, CAD, ILF2, CHCHD10, WNK4, ALG3, ODC1, RNF214, PRKACA, SCAF1, CTSB, RFX1, MDH2, UGCG, PAN2,
FDFT1, NUTF2, MARK4, HIC2, ATP6V0C, PLAGL2, MATK, FBL, ATF4, ZNF512B, SCARNA2, NACC1, FMC1, PFKL, TUBB4B, RAC2, ZFP36L1, FKBP1A, SMG7, SPEN, CPSF7, CCNB2, FTL, H1-10, PER1,
SNRPA, TUBB, HBQ1, STRN4, NDST2, OCIAD1, FN3K, GATA1, HNRNPA0, RPL18, CTNND1, PRG2, ST3GAL3, IGF2BP1, ARF4, SLC38A10, H2AC6, MARK2, CXXC1, GRSF1, RNF44, EIF3B, THOC2, NONO, DDIT4,
VPS52, AKR1A1, SLC25A39, TAPBP, PHPT1, TFR2, GSTP1, LINC01278, CAPNS1, MAEA, NUMB, CKB, GDI1, PSAP, FLOT2, HSPB1, MCM7, TAL1, APH1A, PTMS, SLC25A23, FAAP20, SAMD1, CDC20, CAPN1,
WIZ, MTPN, ATP6V0B, FHL3, DCTN2, DCAF7, SSRP1, FSCN3, PCGF3, GABBR1, MARCHF6, FARSB, MIB1, BBLN, R3HDM2, ESYT1, EP300, PRPF38B, SNHG16, KEL, C6orf89, RPS5, U2AF2, SLC2A1, YTHDF2,
SYVN1, P4HA1, TMEM214, FKBP8, NR2F6, INTS11, SREBF2, SRPRA, ECH1, PABPC1L, PDLIM7, NUDT4, NAPA, GSK3A, TMC6, EIF4EBP2, AKT2, CYP2F2P, SLC25A6, EDF1, DENND4B, MDC1, KHDRBS1, SLC7A5, RPS13,
CTB-1I21.1, DCTN1, SSR2, PRRC1, VPS37C, HBE1, CBX5, PACS1, NUP62, CALU, RAB11B, CRKL, STAU1, GET4, ABL1, METTL26, RPUSD3, MRPL38, TIAL1, TAMM41, NPRL3, GNAI2, AGL, NSUN5, ATF7-NPFF,
GANAB, RPS3, FBXO11, NFAT5, LRRC42, TRAF7, KLHL17, APOC1, ARHGEF1, DIAPH1, EIF4G1, PKLR, FAM193B, APOE, SFPQ, TCF3, RAD54L, MSN, SNX17, RAD23A, MIR3667HG, ENTREP3, PLEKHH3, EHD1, SLC35E2B,
AQP1, CR1L, MLF2, MAD1L1, MFSD2B, UCKL1, PKMYT1, PPP1R11, NDUFA10, LASP1, ERP29, GDI2, EHMT2, CD81, LY6E, MYO9B, CANX, RER1, SLC4A2, MT2A, SEMA4C, IGFBP4, SLC9A1, Y_RNA, RNF123,
PHF19, ACTB, CDK16, LMO4, SLC43A3, TUBA1C, PGGHG, PPME1, RNF10, H2AC8, PTBP2, MAPRE2, CDK4, NRBP1, MMP24OS, DAZAP1, BANF1, CYC1, TLE5, MIEN1, TMEM138, NCDN, HDGF, MAGEC2, TRMT112,
FIP1L1, CDT1, UBE2Z, NFE2, RPL4, CD37, MAP2K5, CISH, PFN1, PPP2R5E, PDXP, WDR26, ANXA2, ARF5, FAM168B, MAPK1IP1L, RHBDD2, CLIC1, PTOV1, H2AX, RPS8, TNFSF9, ATP5F1B, UBL5, SUN1,
ARHGAP19-SLIT1, EGFL7, MDK, SLC25A1, PYCR1, PPRC1, DROSHA, FBRS, RIPOR1, MYH9, MICU1, UPF1, PPP2R1A, AP2S1, NCOR2, NORAD, BHLHE40, ACTN4, ARFGAP1, ATP2A2, MLLT11, UBE2L3, ATN1, FSCN1, GAK,
NDUFS7, VARS1, SNORD49B, OTUD5, TRIR, SLC7A8, SEL1L3, DNM1, ST3GAL2, TBC1D10B, RAB11FIP1, YIF1B, BUD23, NMU, MSH5-SAPCD1, POM121C, CLEC11A, ALDOC, ATF7, RPL12, KLHDC3, SNHG29, ENSA, ATP1A1, NF1,
GIGYF1, CIT, KCNH2, SUPT5H, VAT1, ATP6V0A1, VEGFA, TIMM17B, CSK, RHOG, CFL1, ATXN2, PLOD3, PCBP2-OT1, ADAMTSL4, RAD23B, CDK2AP2, TMBIM1, PIGS, ZNF358, SATB2, MROH1, MYL6, TET3, RAB6A,
MAGEC1, EGR1, RBM10, AKT1, CDC42EP1, MEX3A, CRTC2, OS9, BRD4, CRTAP, CUL4B, SCD, SOX12, PAFAH1B1, PRRC2C, DAZAP2, SNORD46, FOXK1, GPI, REEP6, HDAC2, UBAP2L, PCGF2, EIF4G2, DCAF12,
CLSTN3, IRAK1, PEDS1, STMN1, KDM6B, ERCC1, RPLP0, TIMP1, VWA8, RAP2C, SKA2, COPZ1, PABPC1, SH3GL1, SLC35C1, PA2G4, CRACR2B, PXN, CYBRD1, DPM2, SF3A2, KHSRP, LRRC61, FAM117A, KDM4B,
ABHD14A-ACY1, PDCD6-AHRR, CYBA, AP2M1, CUX1, PIM1, P2RX5-TAX1BP3, S100A1, KMT2D, DDR1, KLK1, ARFGEF1, MICALL2, TMED5, MBD6, KMT2C, PRRC2B, GSE1, BAG3, UBE2V1, PROSER2-AS1, HNRNPUL1, RBM14-RBM4, ZNF580, PRDX2,
GABARAP, NBEAL2, ZC3H18, PPP1R9B, MLXIP, MMP25-AS1, PELP1, PPP1R18, DHRSX, MAZ, TSC22D4, DCXR, LAMA5, H4C5, PTPA, MRPL4, WNK1, PRPF8, EIF3F, CYB5R3, VIM, TMOD3, TCIRG1, RN7SKP255, DPF2,
HNRNPL, NUP210, GORASP2, PCBP1, GNB1L, ILRUN, RHOC, UBE2D2, PPIH, PCBP4, BTBD2, POTEE, ATP11A, NME4, ARHGDIA, H2AC20, MIR6751, DTL, LSM2, MSH5, FMC1-LUC7L2, APOBEC3C, PTK2, CDC25B, EIF1,
EFHD2, THAP9-AS1, CTSD, KDM3B, HOOK3, VEGFB, PYCR2, SH3BP1, FARSA, UBA1, EIF1B, ZMYND8, CCAR2, SEPTIN1, ACAP3, GATAD2A, DOT1L, SPRED2, AGAP3, YLPM1, HBA1, NOC2L, NR1D1, CIB2, DPAGT1,
TUBA1B, HDAC7, ABCA2, RTL8C, RAB3A, BCAP31, PDAP1, BCAN-AS2, SQSTM1, RTN3, ZBTB44, TAGLN2, TMEM219, EDC3, RIMOC1, ZNF276, BCORL1, SERBP1, MRPS2, NHSL3, PRCC, CMBL, GALNT2, CELSR2, CCDC106,
RNF208, ALDOA, PSMC4, RELA, TXN2, SEC24C, RPL10, JUND, NLGN2, PRSS8, PTGES3, CHPF2, TMEM164, QPRT, NFE2L1, ZNF775, POLR2A, GATA2, KLHDC4, LENG8, RBBP6, PAK2, SKI, SND1, PRAME,
RNF187, UBAP2, TMUB1, GSK3B, PIM2, MIDN, PLBD2, RNASE1, UBE2E3, HBA2, HCFC1, PRKD2, PPP1R15A, TAX1BP3, SLC29A2, CALR, PICALM, SMAP2, FAM234A, PPIL2, AHSA2P, ANO10, KANSL1, OGA, FBXW7,
PROSER1, MAPRE3, ARID1A, INSIG1, IFITM3, TMEM201, THRAP3, IMPDH1, SERPINB6, YY1AP1, SNORD70, LMBR1, ARF3, RAB5B, DLGAP4, PMF1-BGLAP, SLC3A2, TK1, WBP2, RGL2, GGT7, YWHAZ, CEP85, CAP1, BSG,
NELFA, TMEM259, EML3, PI4KAP1, CDC42BPA, UBQLN4, DVL3, FXYD5, CCDC26, REXO1, SH3BGRL3, SACK1A, COX8A, ZNF706, RERE, PNRC1, VKORC1L1, TALDO1, KDM5C, HMGXB4, PRKAB1, SNRPB, ALAS2, KMT2B, PRKCSH,
IL4I1, PABIR2, LRRC41, MPZL1, RNASEK, PIK3R2, SRCAP, MTCL2, PDCD7, POLR2E, YIPF2, CST3, MGAT1, PCBP2, SLC35F2, HOXB7, ARPC4-TTLL3, TTLL12, COX6B1, IFITM2, CTDNEP1, TSNARE1, SCARB1, TIMM44, ARL2-SNX15,
BSDC1, TPI1, NLRP1, ATF6B, SLC39A3, ULK1, RUSF1, PPDPF, CHPT1, MINK1, FTH1, PDLIM1, REEP4, C6orf62, TNS1, RAB7A, GATAD2B, MIER2, SSBP3, DNM2, SAR1A, ANXA7, FKBP4, HBZ, REPIN1,
ATP6V1F, HGH1, TRIM41, G6PC3, YWHAE, SMARCA4, FURIN, TRAF4, MID1IP1, PRMT2IP, RABL6, TOMM6, ACTMAP, SSBP4, SMARCD1, SDF4, GTPBP1, SPATC1L, SERF2, VPS13D, ZC3H3, NHERF1, GIT1, TGFB1, GTPBP3,
STXBP5, TBX1, COMMD7, TGM2, UBE2D3, DMBX1, GADD45GIP1, UCP2, HBG2, LARP1, WIPF3, HSPG2, MYC, APRT, SEPTIN5, MKNK2, HDAC10, DNAJC6, SPPL2B, MAN2A2, POM121, EIF4EBP1, SLC6A8, SLC37A4, TPM3,
ERF, CCNK, ILK, BLOC1S1, TAF6, AGPAT1, COPE, SMURF1, CS, RSKR, CPED1, SRRM2, IRF2BP2, STXBP2, PLXNA3, NR2F2, HMGA1, TCF25, STRAP, SREBF1, ZNF581, KIF18B, SPIN4, RPLP2, BAG6,
IREB2, ICAM5, TMED9, HSD3B7, VAMP2, VPS72, IDUA, YDJC, RTL10, PLD3, RAD21, VPS9D1-AS1, RAVER1, HBM, ARL2, CTDSP2, GPR107, TRIM27, NCSTN, CNDP2, SLC25A42, NFATC3, USP34, LCP1, NR1H2,
LYPLA2, ATXN2L, H2AC11, KRT8, STK40, POLG-DT, EMP3, INO80, GTF2F2, RAI1, CD46P1, PGD, PVT1, CTXN1, MYADM, GSTM4, SLC9D1, RRP1, KCNK4, ATP5MC2, CBFA2T3, RBM42, RALY, RPL29, TRIM28,
SUZ12, EPN1, TMEM109, ZNF609, GNAS, INO80E, ZFP36L2, MVK, BCOR, COL18A1, ANXA11, CMIP, GPATCH8, ZFYVE28, KCTD2, CLCN7, ADK, TEX261, WASF2, ENO2, NEAT1, UBA52, PAK4, S100A11, EMD,
PHF1, PDCD6IP, RAB1B, C19orf47, PPP2R5C, MIIP, HDLBP, INPPL1, CARM1, BET1L, TMEM132D-AS1, XIST, CHTF18, CNN2, PEX19, CCNI, SMC4, SRPK2, NUP214, CALM3, ZYX, ARL8A, WDR13, RPL30, CYSTM1,
HYOU1, MLLT1, TTLL3, TOP1, BAZ2A, LTBP3, BCL2L1, PRMT1, PLEKHB2, MAMDC4, C20orf96, UBQLN2, SHISA5, PLK1, PMF1, CPNE1, CIZ1, YJEFN3, ERGIC3, CNPY3, SF1, RPLP1, NUCB1
